COUMESTROL
Homo sapiens, DSigDB

Evidence: PubChem bioassay activity

Targets (23):
- CBR3 (carbonyl reductase 3)
- PECR (peroxisomal trans-2-enoyl-CoA reductase)
- NFE2L2 (NFE2 like bZIP transcription factor 2): Potency 20.7888 uM; Potency 54.4827 uM
- TDP1 (tyrosyl-DNA phosphodiesterase 1): Potency 23.1093 uM
- RUNX1 (RUNX family transcription factor 1)
- MCL1 (MCL1 apoptosis regulator, BCL2 family member)
- ESR1 (estrogen receptor 1): Potency 0.3548 uM; Potency 29.3649 uM
- GSTO1 (glutathione S-transferase omega 1)
- SENP6 (SUMO specific peptidase 6)
- GLS (glutaminase): Potency 7.9433 uM
- RACGAP1 (Rac GTPase activating protein 1): IC50 32.34 uM
- CASP3 (caspase 3)
- PIM2 (Pim-2 proto-oncogene, serine/threonine kinase)
- SENP8 (SUMO peptidase family member, NEDD8 specific)
- SENP7 (SUMO specific peptidase 7)
- KLK7 (kallikrein related peptidase 7)
- CBFB (core-binding factor subunit beta)
- CASP7 (caspase 7)
- SUMO1 (small ubiquitin like modifier 1): IC50_Mean 14.7 uM
- AHR (aryl hydrocarbon receptor): AhR Potency (uM) 46.5402 uM
- FEN1 (flap structure-specific endonuclease 1): Potency 39.8107 uM; Potency 44.6684 uM
- APAF1 (apoptotic peptidase activating factor 1)
- POLB (DNA polymerase beta): Potency 35.4813 uM
